# Disorders of Environmental Origin

Organism: Rattus norvegicus
Source: Rat Genome Database disease ontology annotations
Evidence codes: IEP expression pattern

Disorders caused by external forces rather than by physiologic dysfunction or by pathogens.

Genes annotated directly (15):
- Sod2 (superoxide dismutase 2): IEP PMID:35762508
- Agtr1a (angiotensin II receptor, type 1a): IEP PMID:35762508
- Cyp21a1 (cytochrome P450, family 21, subfamily a, polypeptide 1): IEP PMID:35762508
- Nr5a1 (nuclear receptor subfamily 5, group A, member 1): IEP PMID:35762508
- Scarb1 (scavenger receptor class B, member 1): IEP PMID:35762508
- Nr4a2 (nuclear receptor subfamily 4, group A, member 2): IEP PMID:35762508
- Mc2r (melanocortin 2 receptor): IEP PMID:35762508
- Nr4a1 (nuclear receptor subfamily 4, group A, member 1): IEP PMID:35762508
- Cyp11b1 (cytochrome P450, family 11, subfamily b, polypeptide 1): IEP PMID:35762508
- Cat (catalase): IEP PMID:35762508
- Cyp11a1 (cytochrome P450, family 11, subfamily a, polypeptide 1): IEP PMID:35762508
- Sod1 (superoxide dismutase 1): IEP PMID:35762508
- Gpx1 (glutathione peroxidase 1): IEP PMID:35762508
- Star (steroidogenic acute regulatory protein): IEP PMID:35762508
- Cyp11b2 (cytochrome P450, family 11, subfamily b, polypeptide 2): IEP PMID:35762508

Further genes annotated to more specific terms (4):
- Cyp2c6 (cytochrome P450, family 2, subfamily C, polypeptide 6)
- Pnpla6 (patatin like domain 6, lysophospholipase)
- Ptprd (protein tyrosine phosphatase, receptor type, D)
- Xpc (XPC complex subunit, DNA damage recognition and repair factor)

Identifier: DOID:9001878
Parent terms: is a disease
Child terms with annotated genes: Environmental Illness (5)
